# Grb14

Organism: Mus musculus
Source: miEAA, miRTarBase mature

microRNAs (4):
- mmu-miR-129-5p
- mmu-miR-1839-3p
- mmu-miR-192-5p
- mmu-miR-215-5p
